ARGFX (arginine-fifty homeobox)
Homo sapiens, ChEA3 tissue library, circulatory

Content: genes co-expressed with the factor in samples of this tissue

Co-expressed genes (300):
FOXB2 RP11-345I18.4 OR10J4 RP11-479F13.1 RP11-115P21.1 TSEN15P2 UBE2D3P2 RP1-102G20.4 CIAO2AP1 GMCL1P2 DBX1 KRT17P8 RP11-767L7.1 TEX101 MEMO1P4 SFR1P2 H4C6 TRPM5 XXBAC-B33L19.15 RP11-632K21.7 AC231657.1 CTD-2542C24.3 RP11-27M5.1 AP000949.1 H4C9
ENSAP2 DCAF4L2 PTGER4P3 MTATP6P19 RP11-177N22.2 RP11-316K19.3 FDPSP4 KRT18P62 RP11-15J10.9 CTD-3018O17.6 SSXP10 HSPE1P27 EEF1E1-BLOC1S5 RP11-211A18.2 KCNIP1 RP11-193I22.2 ENPP7P6 RP1-169K13.3 AC009274.6 RP11-116K4.1 CRYBA1 C8orf74 AC019070.1 H2AC8 PRAMENP
CTD-2015B23.2 GCNT1P3 H4C4 AC104651.3 SIAE SP8 RP11-532F6.2 H2AC15 H1-5 RP11-403P17.5 H2AC4 HS3ST4 ARGFXP1 H3C13 H1-1 OGFOD1P1 GHRL HINT3 USP17L7 H2AC6 MTCO1P42 AGRP H2BC7 H2AC11 GAPDHP42
REC114 BNIP3P42 H3C12 KIF25 H3C8 CTC-398G3.6 OR1F2P EIF4A1P8 H2AC21 LLPHP2 H2AC19 POU3F3 RP11-472I20.6 COX7A2P1 AP004289.2 RP11-728K20.1 RP11-497H16.8 RP11-328C8.2 KNOP1P2 CTD-2547E10.6 RP11-1275J23.3 AC005154.8 H1-3 ADCY8 RP11-723O4.6
RP11-2J18.1 SPDYE18 H4C16 RAD51AP1P1 H2BC3 RP11-162A12.3 H2AC20 TPMTP2 TPRKBP2 RP11-325E14.5 HOXC12 RP11-57B24.1 SRMP2 H4C5 RSU1P2 RP11-100G15.12 PNPLA5 CTD-2301A4.3 IKBKGP1 PLA2G10 H4C11 WFDC12 KDF1 AC069368.3 ALG1L13P
AC090505.5 RP5-1041C10.3 PHLPP1 RPGRIP1 H1-4 GPR21 RP11-548K23.11 RP11-411B10.4 SPAG17 SMIM22 H3C2 AC104057.1 BNIP3P25 MTX1LP ZBTB32 BNIP3P40 H2AC17 ZFHX3 H4C2 RP11-167N24.3 CTD-2005D20.1 OR51F3P H2BC8 SDCBPP2 RP11-393K19.1
CPNE4 IGHV3OR16-13 C1GALT1P2 RP11-561C5.4 RP11-667M19.9 TAS2R3 ABHD14A-ACY1 DRC7 IGKV1-22 TEX22 H2AC16 H2BC15 CTD-2375G15.1 RP11-552F3.12 CHRNB2 H2BC17 RP1-34B20.21 H4C13 RP11-397P13.7 RP11-262H14.5 H1-2 SKOR2 RPL23AP64 ZIC5 RP11-64D22.5
RAB37 FEZF2 H3C15 H3C14 TMEM82 DDX18P5 ACP4 CSN1S2AP H3C7 H2AC12 ALMS1P1 MRPS16P3 APELA H4C14 H2BC5 CTC-429P9.4 SHISA6 KLF7P1 H4C8 PTCH2 CCL16 H2BC11 H3C3 TIGD5 ONECUT2
RP11-460G11.2 PPEF2 H2AC13 H3C11 RP11-792A8.3 AK3P3 CYP4A22 OR13C7 ITPRID1 MRM1 RP11-192M23.1 SKP1P1 EEF1DP2 RP11-311P8.2 AC003002.6 RP11-506H20.2 DNAJC17 ZNF815P RP11-115M14.1 H3C6 H4C1 ZC3H10 RP11-582E3.4 RP11-93O17.2 LUZP4P1
RP11-403B2.3 RP11-500G9.1 RP11-72J9.1 RP3-468B3.4 H2BC26 SPATA24 FRG2C RP11-645C24.6 MAD1L1 H3C1 EEF1GP6 CTC1 RP11-152F13.13 RP11-235E17.2 OR4K15 RP11-268G12.2 RP11-618P17.4 NKX2-3 LSM12P1 ABC13-48559800H2.1 TTLL13 H2BC13 HBQ1 SLC45A4 H4C3
H2BC10 H2BC18 RP11-472B18.1 H3C10 CCDC134 OVCA2 MAPK9 CTD-2342N23.2 RPS3AP3 RP11-697E2.6 KATNIP GAPDHP55 CLPB H2BC21 RP11-454L9.2 KB-1205A7.1 CELP ADCY9 FAM131A H2AC7 NOX5 HSPE1P12 ZSCAN25 METTL22 RP11-578O24.2
TRAPPC5 RP11-224O19.4 RPL7AP10 ABCC11 RTEL1-TNFRSF6B RP4-814D15.1 AC104650.1 SERINC4 ABCC6P1 MKI67P1 AC093724.2 FAM185A OR4A47 ANKRD54 RP11-1070B7.3 H2BP2 DBF4P1 RP11-43D4.2 CD79B ANKRD30BL TYRO3 CTB-159G17.4 PABPC1P11 CAPN14 UQCRBP1
